# EI24

Organism: Homo sapiens
Source: miEAA, NPInter mature

microRNAs (52):
hsa-miR-3144-3p, hsa-miR-27b-3p, hsa-miR-1276, hsa-miR-495-3p, hsa-miR-150-3p, hsa-miR-298, hsa-miR-767-3p, hsa-miR-1266-5p, hsa-miR-188-3p, hsa-miR-515-3p, hsa-miR-582-3p, hsa-miR-558, hsa-miR-509-3p, hsa-miR-942-5p, hsa-miR-1205, hsa-miR-939-5p, hsa-miR-1207-3p, hsa-miR-96-3p, hsa-miR-650, hsa-miR-1251-5p, hsa-miR-1253, hsa-miR-17-3p, hsa-miR-1179, hsa-miR-1248, hsa-miR-182-3p,
hsa-miR-330-3p, hsa-miR-125a-3p, hsa-miR-885-3p, hsa-miR-9-5p, hsa-miR-326, hsa-miR-3183, hsa-miR-3127-5p, hsa-miR-509-3-5p, hsa-miR-493-3p, hsa-miR-186-3p, hsa-miR-6835-3p, hsa-miR-718, hsa-miR-4276, hsa-miR-376b-3p, hsa-miR-4268, hsa-miR-376a-3p, hsa-miR-5688, hsa-miR-328-3p, hsa-miR-760, hsa-miR-197-3p, hsa-miR-873-5p, hsa-miR-143-3p, hsa-miR-1287-5p, hsa-miR-1271-5p, hsa-miR-331-3p,
hsa-miR-377-3p, hsa-miR-578
